# 16044152-SuppTable3

Organism: Homo sapiens
Source: Harmonizome dataset GeneSigDB Published Gene Signatures
Set type: PubMedID
Association: gene-PubMedID associations by PubMedID of publication reporting gene signature
Measurement: association by data aggregation

Genes (41):
AMOTL1 CASC3 CASR CPSF6 CYP4F11 DOCK2 DPM1 ELAVL4 ELOVL5 EPB41L2 IFNGR1 IRX1 KLHL35 KRT10-AS1 LAMA2 LEMD2 LIN7A MAFF NLRP2 OSTM1 PHACTR2 POPDC3 PPP1R3F PTPN5 RASA1
RASSF8 RRAGD SDCBP2 SFRP4 SLC33A1 SMARCE1 SYTL2 TENM2 TNFAIP3 TOP2A TSHZ1 UNC5D USP34 WDR26 WNT5A WWC3

Study: PMID:16044152
Link: http://genesigdb.org/genesigdb/signaturedetail.jsp?signatureId=16044152-SuppTable3
